# VDR (vitamin D receptor)

Organism: Homo sapiens
Source: ChEA3 tissue library, prostate
Content: genes co-expressed with the factor in samples of this tissue

Co-expressed genes (300):
DIAPH1 LAD1 PI4K2A NECTIN1 NACC1 PRICKLE3 BAK1 THOC3 NSDHL SLC7A5 TBC1D2 OSBP2 CKMT1A ZDHHC5 BICD2 PEDS1-UBE2V1 FTSJ1 CLTB SLC35A4 RPL5P19 IPPK PKMYT1 FSCN1 ACSS2 TRMT1
HCCS ACTR5 ARL4D YWHAB ADIPOR2 TUBA4A RAE1 GPRIN1 ETF1 KLRG2 PSME3 OR1R1 DHX33 CAPN1 TUBB4B STX10 ZFP57 ST6GALNAC4 APEX2 PNLDC1 SACK1H ADRM1 LPAR5 RP11-423H2.1 HMCES
ITGB4 COX10 PREP TKT MCM6 OR3A1 PLK1 JUP CHTF8 CDCA7L RARS1 SACK1D EIF4H DDIT4 GLRX3 KPNA3 YTHDF1 KCTD5 CSTF2 RARG ARPC5L RANGAP1 MAPRE1 ZBTB9 SLC3A2
UTP4 FAF2 SOX15 SLC10A3 B4GALT1 TMEM185B HOMER3 NCAPD2 RMDN3 MAP2K1 PITX1 OR3A2 NUP188 PGAM1 UBAC1 WDR5 PRPF4 MFN2 AP2B1 ZW10 PDCD11 SLC71A2 UBTD1 CARD10 RAB5IF
HK1 AURKA AJUBA REEP4 STN1 ESRRA PPP2CA SLC27A4 FANCE TNS4 POLE3 TUBA1C CDC20 TPX2 TMEM250 WRAP53 DYNC2I2 SLC4A11 DNAJC5 ZNF296 PCSK9 KARS1 HPS6 PA2G4 CDT1
PIP4K2C EBP PRMT5 VAV2 DPM1 SLC25A5 ZNF408 SNX8 LASP1 CLUH REXO4 USB1 YWHAG KIF20A SH3BP1 TBL3 VDAC1 JAG2 YARS2 CHAF1A KRT7 BRME1 TFDP1 NOC4L STAU1
HSPBP1 BCL2L12 MROH6 CDK16 MED27 KRT9 SPTLC1 E2F7 PSMA7 POGLUT2 PSMC4 ABCF2 NETO2 PMPCA TNFAIP1 DDR1 GART FARSB KIFC1 SRP68 NDOR1 SPHK1 MCTS2 PTGFRN SDC4
TSR1 BNC1 GTF3C5 SLC2A6 PTBP1 SLC35A2 MRPS2 FDFT1 KPNA2 DLST PLAA SMG8 RNF26 GLE1 RPS2P5 PNPLA3 ANXA8 CKMT1B CSTF1 IMMT CCNB1 CDCA7 BYSL SFN OGDH
URM1 RP11-529K1.3 TCF19 NELFB SACK1G CCNB2 ELF4 AVEN POLD1 TOMM34 PSMD2 IDH3B MCM7 UBE2D2 TRAF2 SLC9A6 NAT10 RPP25 TEAD4 DOLK ZDHHC16 COX5A SLC61A1 MCM5 SCNN1A
SNRPB TTI1 AP2S1 MFAP1 CDH3 DHX16 SH3GL1 AIMP2 GOT1 LMO1 GEMIN5 CCT6A ATG9A TUBB TXN CIAPIN1 NUP62 CCNF SERINC2 ATP1B3 L1CAM YKT6 FANCI H2AC10P ADA
ZDHHC12 RTF2 RNF114 CDC23 USP5 MIEF1 RAB35 INTS5 NOP2 PTTG1 COASY AFG2B EFTUD2 SUV39H1 HASPIN EIF2S2 RAB7B GRK6 PLIN3 POLR1B PSMB7 MCM2 COLGALT1 LHX6 KIF2A
DOLPP1 NAPRT HMGCR DDA1 SLX1B RAD51 DDX28 MTHFD1 RP11-321N4.5 TUFM RFWD3 CYP27B1 MYBL2 ACTN4 PLCD3 PSMG1 CCNA2 PRC1 EMC8 PPP2R5D MRM2 EFNB1 AAR2 E2F3 KIF18B
